# tail

Organism: Caenorhabditis elegans
Source: WormEnrichr library Anatomy AutoRIF Predicted zscore
Set type: genes predicted for the term from their co-expression with genes already linked to it

Genes (200):
aat-5, abts-3, acr-8, acy-1, acy-3, aex-3, apa-2, arrd-25, asd-2, atgp-1, atln-2, attf-4, bam-2, bug-1, C02B10.3, C11E4.6, C18D11.1, C24A3.2, C29H12.6, C35E7.2, C35E7.4, ccb-1, cdk-14, che-12, clip-1,
cnb-1, cor-1, cpna-5, ctbp-1, ctn-1, deb-1, dep-1, dlk-1, dyc-1, dys-1, efn-2, egl-15, egl-19, egl-30, egl-44, exc-5, exc-7, F07H5.4, F10E7.9, F10G8.8, F11D5.1, F14B8.5, F25F8.1, F28E10.1, F31E3.2,
F32B5.7, F33G12.6, F42C5.9, F43B10.1, F44A2.5, F53A10.2, F54E4.3, F57A8.1, feh-1, fln-2, frm-3, gar-3, gbb-1, gei-15, gfrl-1, gldi-9, gpa-7, H10E21.5, hif-1, his-71, hlb-1, hlh-30, inx-1, inx-5, jmjd-3.1,
jnk-1, jph-1, K05F1.6, K09F5.6, kin-2, kin-20, kin-29, klc-2, klp-3, ldb-1, lec-3, lev-1, lev-10, lgc-39, lim-9, lin-17, lin-2, lrch-1, lron-3, ltd-1, madd-2, mig-10, mxt-1, myo-6, ndx-1,
nep-21, nep-26, nhl-1, nhr-1, nhr-40, nlg-1, nrx-1, nssp-60, pat-2, pat-4, pat-9, pef-1, pitp-1, plc-1, plx-2, pmk-3, ptl-1, ptp-1, ptp-3, rei-2, rga-5, rgs-6, rhgf-1, rig-3, rpy-1,
rrc-1, rsbp-1, sad-1, sem-4, set-30, shn-1, sipa-1, slo-1, snf-11, sng-1, soc-2, sol-1, somi-1, sorb-1, spv-1, stn-1, sup-12, sup-37, syd-1, syg-1, syg-2, T13C2.3, T13H5.1, T14B1.1, T19C3.4,
T23F2.2, T28D6.4, tag-278, tax-6, tmc-1, tmc-2, tmem-24, tni-1, tns-1, tnt-3, tpa-1, ttbk-7, twk-8, uig-1, unc-1, unc-10, unc-103, unc-112, unc-13, unc-14, unc-18, unc-36, unc-41, unc-43, unc-44,
unc-53, unc-6, unc-7, unc-70, unc-73, unc-82, unc-83, unc-9, unc-96, vab-3, W03G11.4, W05F2.4, W05H12.1, W06H8.6, wdr-62, Y34B4A.4, Y47A7.2, Y64G10A.7, Y67D8C.9, Y97E10AR.1, zag-1, ZC190.4, zfh-2, ZK265.7, ZK287.1
